Gene list: Portal vein thrombosis
Species: Homo sapiens
Database: Enrichr library DisGeNET
Set type: genes associated with a disease
Resource: https://www.disgenet.org

Genes (16):
COX8A MET ESR1 CTNNB1 F2 MTHFR VWF JAK2 PRH2 ACAD8 CRP PRH1 PC PIGM AFP F5
